sufR iModulon
Synechococcus elongatus PCC 7942, iModulonDB, dataset elprecise300

Regulator: sufR
Category: regulatory
Overlap with the known regulon: precision 62%, recall 83%
Method: independent component analysis of an RNA expression compendium
Expression variance explained: 0.57%

Member genes:
- Synpcc7942_1731
- Synpcc7942_1732
- Synpcc7942_1734
- Synpcc7942_1735
- Synpcc7942_1736
- Synpcc7942_1737
- Synpcc7942_1738
- Synpcc7942_1739
